Organism: Drosophila melanogaster
Source: FlyBase gene groups

Members (6):
CG14743 CG13223 Calx CG12376 CG5348 CG14744

Gene group: Slc8 family of sodium/calcium exchangers (SLC8)
Identifier: FBgg0000661
Parent terms: subgroup of Transmembrane carrier proteins (SLC)
